Organism: Homo sapiens
Source: Enrichr library PFOCR Pathways 2023
Set type: genes read from a pathway figure of a published paper
Resource: https://pfocr.wikipathways.org/

Genes (9):
NLRP3 S100A8 IL1B MYD88 CASP1 TRAF6 IL18 TLR4 NOX1

Set: PMC6711159 F1
Study: PMC6711159
